GO term: mRNA capping enzyme complex
Species: Mus musculus
Database: Gene Ontology annotations
Description: A protein complex that consists of an RNA 5' triphosphatase and a guanyl transferase (Cet1p and Ceg1p in S. cerevisiae; Pct1 and Ceg1 in S. pombe) and is involved in mRNA capping.
Identifier: GO:0031533
Parent terms: is a nuclear protein-containing complex
Aspect: cellular component
Evidence codes: IBA biological aspect of ancestor; IEA electronic annotation; ISO sequence orthology; ISS sequence or structural similarity

Genes annotated directly (3):
- Rnmt (RNA (guanine-7-) methyltransferase): part of, IEA; ISO
- Ramac (RNA guanine-7 methyltransferase activating subunit): part of, IEA; ISS; IBA; ISO
- Ramacl (RNA guanine-7 methyltransferase activating subunit like): part of, IEA; ISO
